# congenital heart disease

Organism: Homo sapiens
Source: Rat Genome Database disease ontology annotations
Further genes annotated only to more specific terms: 895
Evidence codes: EXP inferred from experiment; HDA high-throughput direct assay; IAGP association of genotype and phenotype; IDA direct assay; IEP expression pattern; IGI genetic interaction; ISO sequence orthology; ISS sequence or structural similarity

A physical disorder that is characterized by problems with the heart's structure that are present at birth.

Genes annotated directly (146):
- ABCB1 (ATP binding cassette subfamily B member 1): EXP from CTD PMID:23874772
- ABL1 (ABL proto-oncogene 1, non-receptor tyrosine kinase): EXP from CTD PMID:28288113; IAGP from ClinVar; IAGP from ClinVar PMID:25741868
- ACVR1 (activin A receptor type 1): IAGP from ClinVar PMID:25741868; ISO PMID:24680892
- ADAM19 (ADAM metallopeptidase domain 19): ISO PMID:14673146
- AFF4 (ALF transcription elongation factor 4): EXP from CTD PMID:25730767
- AHR (aryl hydrocarbon receptor): EXP from CTD PMID:19261855
- ALG8 (ALG8 alpha-1,3-glucosyltransferase): IAGP from ClinVar PMID:19862844
- ANKRD17 (ankyrin repeat domain 17): IAGP from ClinVar PMID:25741868
- ARID1B (AT-rich interaction domain 1B): IAGP from ClinVar PMID:17576681; IAGP from ClinVar PMID:25674384
- ASAH1 (N-acylsphingosine amidohydrolase 1): IAGP from ClinVar PMID:24355074
- BAZ2B (bromodomain adjacent to zinc finger domain 2B): IAGP from ClinVar PMID:25741868
- BHMT2 (betaine--homocysteine S-methyltransferase 2): IGI PMID:26612412
- BMP4 (bone morphogenetic protein 4): IAGP from ClinVar PMID:25741868
- CAPN15 (calpain 15): IAGP from ClinVar PMID:25741868
- CAV3 (caveolin 3): EXP from CTD PMID:21082655
- CBFB (core-binding factor subunit beta): EXP from CTD PMID:17022082
- CD79A (CD79a molecule): IAGP from ClinVar PMID:25741868
- CDK13 (cyclin dependent kinase 13): IAGP from ClinVar PMID:25741868
- CEMIP2 (cell migration inducing hyaluronidase 2): IAGP from ClinVar PMID:25741868
- CHD5 (chromodomain helicase DNA binding protein 5): IAGP from ClinVar PMID:25741868
- CHD7 (chromodomain helicase DNA binding protein 7): IAGP from ClinVar PMID:16400610
- CIT (citron rho-interacting serine/threonine kinase): IAGP from ClinVar PMID:25741868
- CITED2 (Cbp/p300 interacting transactivator with ED-rich tail 2): ISO PMID:11823447
- CMA1 (chymase 1): IEP PMID:10508822
- COL1A1 (collagen type I alpha 1 chain): IAGP from ClinVar PMID:28492532
- COL9A1 (collagen type IX alpha 1 chain): IAGP from ClinVar PMID:28492532
- CREBBP (CREB binding lysine acetyltransferase): IAGP from ClinVar PMID:25741868
- CRELD1 (CRELD disulfide isomerase 1): IAGP from ClinVar PMID:25741868
- CRIPTO (cripto, EGF-CFC family member): IAGP PMID:19853938
- CTNNA3 (catenin alpha 3): IAGP from ClinVar PMID:25741868
- DCHS1 (dachsous cadherin-related 1): IAGP from ClinVar PMID:25741868
- DNAH9 (dynein axonemal heavy chain 9): IAGP from ClinVar PMID:25741868
- DNMT1 (DNA methyltransferase 1): ISO PMID:23333085
- DNMT3A (DNA methyltransferase 3 alpha): ISO PMID:23333085
- DNMT3B (DNA methyltransferase 3 beta): ISO PMID:23333085
- DTNA (dystrobrevin alpha): IAGP from ClinVar PMID:25741868
- DYNC2H1 (dynein cytoplasmic 2 heavy chain 1): IAGP from ClinVar PMID:24183451
- ECE1 (endothelin converting enzyme 1): EXP from CTD PMID:9449665
- EDN1 (endothelin 1): EXP from CTD PMID:9671575
- EDNRA (endothelin receptor type A): EXP from CTD PMID:9811577
- EVC2 (EvC ciliary complex subunit 2): IAGP from ClinVar PMID:25741868
- EYA1 (EYA transcriptional coactivator and phosphatase 1): EXP from CTD PMID:15493068
- FGFR3 (fibroblast growth factor receptor 3): IAGP from ClinVar PMID:10607835
- FKBP1A (FKBP prolyl isomerase 1A): ISO PMID:9461216
- FLNA (filamin A): IAGP from ClinVar PMID:28492532
- FOLR1 (folate receptor alpha): EXP from CTD PMID:17286298
- FOXJ1 (forkhead box J1): ISS from MouseDO
- FOXP1 (forkhead box P1): IAGP PMID:23766104; IAGP from ClinVar PMID:25741868
- GATA4 (GATA binding protein 4): IAGP from ClinVar; IAGP PMID:12845333; IAGP from ClinVar PMID:15863664; 6 more
- GATA6 (GATA binding protein 6): IAGP PMID:20631719; IAGP from ClinVar PMID:24385578
- GDF1 (growth differentiation factor 1): EXP from CTD PMID:28991257 | susceptibility, IAGP PMID:23076529; IAGP PMID:26656983
- GDF3 (growth differentiation factor 3): EXP from CTD PMID:22613031
- GNA11 (G protein subunit alpha 11): EXP from CTD PMID:9687499
- GNAQ (G protein subunit alpha q): EXP from CTD PMID:9687499
- GNB2 (G protein subunit beta 2): IAGP from ClinVar PMID:25741868
- GP1BB (glycoprotein Ib platelet subunit beta): EXP from CTD PMID:15213848
- GPX3 (glutathione peroxidase 3): IGI PMID:26612412
- GSTM1 (glutathione S-transferase mu 1): susceptibility, IAGP PMID:21890078
- GSTP1 (glutathione S-transferase pi 1): IGI PMID:26612412
- GSTT1 (glutathione S-transferase theta 1): susceptibility, IAGP PMID:21890078
- HAND2 (heart and neural crest derivatives expressed 2): EXP from CTD PMID:9671575
- HIF1A (hypoxia inducible factor 1 subunit alpha): EXP from CTD PMID:26073000
- HOXA1 (homeobox A1): EXP from CTD PMID:21940751
- HOXA3 (homeobox A3): EXP from CTD PMID:1673020
- IFNGR2 (interferon gamma receptor 2): susceptibility, IAGP PMID:33260695
- IFT54 (intraflagellar transport 54): IAGP from ClinVar PMID:25741868
- IGF1R (insulin like growth factor 1 receptor): IAGP from ClinVar; IAGP from ClinVar PMID:25741868
- IRX1 (iroquois homeobox 1): IAGP PMID:28358424
- IRX5 (iroquois homeobox 5): EXP from CTD PMID:22581230
- ISL1 (ISL LIM homeobox 1): IAGP PMID:30390123 | susceptibility, IAGP PMID:20520780
- JAG1 (jagged canonical Notch ligand 1): EXP from CTD PMID:12022040; IAGP from ClinVar; IAGP PMID:12022040; 4 more
- KCNQ2 (potassium voltage-gated channel subfamily Q member 2): IAGP from ClinVar PMID:25741868
- KLF4 (KLF transcription factor 4): EXP from CTD PMID:20439457
- KMT2D (lysine methyltransferase 2D): IAGP from ClinVar PMID:25741868
- LAMA1 (laminin subunit alpha 1): IAGP from ClinVar PMID:25741868
- LEFTY2 (left-right determination factor 2): susceptibility, IAGP PMID:25111179
- LONP1 (lon peptidase 1, mitochondrial): IAGP from ClinVar PMID:25741868
- LRP2 (LDL receptor related protein 2): IAGP from ClinVar PMID:18414213
- MAML3 (mastermind like transcriptional coactivator 3): EXP from CTD PMID:23708190
- MAPK1 (mitogen-activated protein kinase 1): IAGP from ClinVar PMID:25741868
- MECOM (MDS1 and EVI1 complex locus): IAGP from ClinVar PMID:25741868
- MED13 (mediator complex subunit 13): IAGP from ClinVar PMID:25741868
- MESP1 (mesoderm posterior bHLH transcription factor 1): IAGP from ClinVar PMID:24056064
- MID1 (midline 1): IAGP from ClinVar PMID:25741868
- MKKS (MKKS centrosomal shuttling protein): IAGP PMID:12107442
- MOSPD3 (motile sperm domain containing 3): ISO PMID:15533722
- MTHFR (methylenetetrahydrofolate reductase): EXP from CTD PMID:16524890
- MYH6 (myosin heavy chain 6): EXP from CTD PMID:28991257; IAGP from ClinVar; IAGP from ClinVar PMID:16199547; 1 more
- MYH7 (myosin heavy chain 7): IAGP PMID:18159245
- MYOCD (myocardin): ISO PMID:22996691
- NFATC1 (nuclear factor of activated T cells 1): IAGP PMID:28829497
- NIPBL (NIPBL cohesin loading factor): EXP from CTD PMID:19763162
- NKX2-5 (NK2 homeobox 5): IAGP from ClinVar; IAGP from ClinVar PMID:10587520; IAGP from ClinVar PMID:12074273; 13 more
- NODAL (nodal growth differentiation factor): IAGP from ClinVar PMID:1135141
- NONO (non-POU domain containing octamer binding): IAGP from ClinVar PMID:25741868
- NOTCH1 (notch receptor 1): IAGP from ClinVar PMID:25741868; IAGP PMID:31813956
- NOTCH2 (notch receptor 2): IAGP from ClinVar; IAGP from ClinVar PMID:25741868
- NOTCH4 (notch receptor 4): IAGP from ClinVar PMID:25741868
- NPHP4 (nephrocystin 4): IAGP PMID:22550138
- NPPB (natriuretic peptide B): EXP from CTD PMID:16014188
- PCM1 (pericentriolar material 1): IAGP from ClinVar PMID:25741868
- PEBP1 (phosphatidylethanolamine binding protein 1): ISO PMID:15063784
- PEG10 (paternally expressed 10): HDA PMID:33407475
- PITX2 (paired like homeodomain 2): EXP from CTD PMID:10499585
- PKD2 (polycystin 2, transient receptor potential cation channel): IAGP from ClinVar PMID:25741868
- POU5F1 (POU class 5 homeobox 1): EXP from CTD PMID:26507003
- PRDM6 (PR/SET domain 6): IAGP from ClinVar PMID:25741868
- PRKACA (protein kinase cAMP-activated catalytic subunit alpha): IAGP from ClinVar PMID:25741868
- PRKD1 (protein kinase D1): IAGP PMID:27479907; IAGP PMID:33919081
- PTH (parathyroid hormone): IAGP from ClinVar PMID:25741868
- RBFOX2 (RNA binding fox-1 homolog 2): IAGP from ClinVar PMID:25741868; IAGP PMID:26785492; IEP PMID:27670201
- RCAN1 (regulator of calcineurin 1): EXP from CTD PMID:15906378
- RECQL4 (RecQ like helicase 4): IAGP from ClinVar PMID:12734318
- RFC1 (replication factor C subunit 1): susceptibility, IAGP PMID:24585533
- RNF41 (ring finger protein 41): susceptibility, IAGP PMID:27323192
- ROBO1 (roundabout guidance receptor 1): IAGP from ClinVar PMID:25741868
- RXRA (retinoid X receptor alpha): ISS from MouseDO
- SALL1 (spalt like transcription factor 1): IAGP from ClinVar PMID:28492532
- SALL4 (spalt like transcription factor 4): IAGP from ClinVar PMID:25741868
- SAP130 (Sin3A associated protein 130): ISS from MouseDO
- SCN5A (sodium voltage-gated channel alpha subunit 5): IAGP from ClinVar PMID:24033266
- SH3BP2 (SH3 domain binding protein 2): IAGP from ClinVar PMID:28492532
- SLC29A3 (solute carrier family 29 member 3): EXP from CTD PMID:20140240
- SLC39A14 (solute carrier family 39 member 14): IAGP from ClinVar PMID:25741868
- SMAD5 (SMAD family member 5): IAGP from ClinVar PMID:10207140; IAGP from ClinVar PMID:25741868
- SMAD6 (SMAD family member 6): IAGP from ClinVar PMID:25741868
- SMC1A (structural maintenance of chromosomes 1A): IAGP from ClinVar; IAGP from ClinVar PMID:20635401
- SP4 (Sp4 transcription factor): IDA PMID:15907824
- SPEN (spen family transcriptional repressor): IAGP from ClinVar PMID:25741868
- STRA6 (signaling receptor and transporter of retinol STRA6): EXP from CTD PMID:17273977
- STT3A (STT3 oligosaccharyltransferase complex catalytic subunit A): IAGP from ClinVar PMID:25741868
- SYN1 (synapsin I): IAGP from ClinVar PMID:15071120
- TAB2 (TGF-beta activated kinase 1 (MAP3K7) binding protein 2): IAGP PMID:36229919
- TALDO1 (transaldolase 1): IAGP from ClinVar PMID:25741868
- TBX1 (T-box transcription factor 1): EXP from CTD PMID:17000704; IAGP PMID:22185286; IAGP PMID:25860641; 2 more
- TBX20 (T-box transcription factor 20): IEP PMID:27572266 | susceptibility, IAGP PMID:25487630; IAGP PMID:27034249
- TGFB2 (transforming growth factor beta 2): EXP from CTD PMID:9217007
- TLL1 (tolloid like 1): IAGP PMID:22883091
- TRIM37 (tripartite motif containing 37): IAGP from ClinVar PMID:25741868
- UFD1 (ubiquitin recognition factor in ER associated degradation 1): EXP from CTD PMID:10024240
- USP43 (ubiquitin specific peptidase 43): IAGP from ClinVar PMID:25741868
- VEGFA (vascular endothelial growth factor A): EXP from CTD PMID:26073000; IAGP PMID:16636650
- WAC (WW domain containing adaptor with coiled-coil): IAGP from ClinVar PMID:25741868
- WDR35 (WD repeat domain 35): IAGP from ClinVar PMID:25741868
- ZEB2 (zinc finger E-box binding homeobox 2): EXP from CTD PMID:17478475
- ZFPM1 (zinc finger protein, FOG family member 1): IAGP from ClinVar PMID:25741868

Genes annotated directly: IAGP from ClinVar (15):
- MMP21 (matrix metallopeptidase 21)
- CBL (Cbl proto-oncogene)
- CDC42 (cell division cycle 42)
- LTBP1 (latent transforming growth factor beta binding protein 1)
- KAT6A (lysine acetyltransferase 6A)
- MYL2 (myosin light chain 2)
- ASH1L (ASH1 like histone lysine methyltransferase)
- MBTPS2 (membrane bound transcription factor peptidase, site 2)
- MT-ND2 (mitochondrially encoded NADH dehydrogenase 2)
- SCN8A (sodium voltage-gated channel alpha subunit 8)
- FAM111A (FAM111 trypsin like peptidase A)
- CTNNB1 (catenin beta 1)
- KLF13 (KLF transcription factor 13)
- SRCAP (Snf2 related CREBBP activator protein)
- WDR5 (WD repeat domain 5)

Shown not to apply (2):
- ISL1 : no association, IAGP PMID:23229290
- NKX2-5 : no association, IAGP PMID:23285148

Identifier: DOID:1682
Synonyms: congenital anomaly of cardiovascular system; congenital anomaly of heart; CONGENITAL HEART ANOMALIES; congenital heart defect; congenital heart defects; Heart Abnormalities
Parent terms: is a physical disorder; is a heart disease; is a Cardiovascular Abnormalities; is a Developmental Disease
Child terms with annotated genes: arrhythmogenic right ventricular cardiomyopathy (65); Barth syndrome (3); visceral heterotaxy (56); hydrolethalus syndrome (2); coarctation of the aorta (33); cardiofaciocutaneous syndrome (7); Simpson-Golabi-Behmel syndrome type 1 (5); Ohdo syndrome (4); Holt-Oram syndrome (3); 3MC syndrome 3 (3); dextro-looped transposition of the great arteries (47); impaired intellectual development and distinctive facial features with or without cardiac defects (2); craniofaciocardiohepatic syndrome (1); Li-Takada-Miyake syndrome (1); tricuspid atresia (3); aortic valve disease 1 (6); Larsen-like syndrome B3GAT3 type (3); Kleefstra syndrome (14); aortic valve disease 3 (1); McKusick-Kaufman syndrome (1); congenital heart defects, hamartomas of tongue, and polysyndactyly (1); cleft palate, cardiac defects, and intellectual disability (1); pancreatic hypoplasia-diabetes-congenital heart disease syndrome (1); X-linked cardiac valvular dysplasia (1); TARP syndrome (1); Frank-Ter Haar syndrome (1); Aarskog syndrome (1); CHIME syndrome (1); congenital heart defects, dysmorphic facial features, and intellectual developmental disorder (1); patent ductus arteriosus (107); Ebstein anomaly (5); Noonan syndrome with multiple lentigines (6); Marfan syndrome (100); VACTERL association (23); heart septal defect (423); long QT syndrome (188); Noonan syndrome (42); Turner syndrome (9); Wolff-Parkinson-White syndrome (49); scimitar syndrome (7); jaw-winking syndrome (2); Coronary Vessel Anomalies (5); Cardioacrofacial Dysplasia (2); Isolated Noncompaction of the Ventricular Myocardium (48); Short QT Syndrome 2 (1); Intellectual Developmental Disorder with Cardiac Defects and Dysmorphic Facies (1); 22q11 Deletion Syndrome (36); Hirschsprung Disease, Cardiac Defects, and Autonomic Dysfunction (1); Short QT Syndrome 3 (1); Heart-Hand Syndrome, Slovenian Type (1); Pulmonary Atresia with Intact Ventricular Septum (1); CONGENITAL HEART DEFECTS AND ECTODERMAL DYSPLASIA (1); congenital heart defects and skeletal malformations syndrome (1); Hittner Hirsch Kreh Syndrome (3); Eisenmenger Complex (1); Neurodevelopmental Disorder with or without Anomalies of the Brain, Eye, or Heart (1); Right Ventricle Hypoplasia (1); Structural Heart Defects and Renal Anomalies Syndrome (1); Ectopia Cordis (2); Short QT Syndrome 1 (2)
